Organism: Mus musculus
Source: miEAA, miRWalk GO mature

microRNAs (6):
- mmu-miR-19b-3p
- mmu-miR-181a-5p
- mmu-miR-425-5p
- mmu-miR-7b-5p
- mmu-let-7b-5p
- mmu-miR-324-3p

microRNA set: GO0033178 proton transporting two sector atpase complex catalytic domain
